Gene list: MDAMB134VI
Species: Homo sapiens
Database: Harmonizome dataset CCLE Cell Line Gene Expression Profiles
Description: disease: ductal carcinoma (mammary gland primary) (Cell Line Ontology, CLO_0007631)
Set type: cell line
Association: gene-cell line associations by differential expression of gene across cell lines
Measurement: gene expression by microarray

High expression (1012):
ZIM2, THRSP, AFF3, NOS1AP, ENHO, RLN2, SYT5, EBF4, EMSY, CST9, MICOS10, RAB6A, LACRT, NSD3, DCAF10, MDH1B, ANKRD13D, ZNF396, NDUFC2, ZFP2, ZFR2, EXOC3L4, LCN12, RERG, SPMIP5,
KCNC2, ALDH3B2, MIR7-3HG, NOVA1, C1orf226, NME5, ANKRD30A, STK36, LOC100294362, LSM1, TIGD6, KIF12, ZC2HC1A, PHOSPHO2, FGFR1, TRIM3, C12orf60, MTERF2, LRRC75B, DKFZP586I1420, ULK1, PLPP5, ANKRD50, AAMDC, PDRG1,
DNAI1, SNRPE, RAD9A, NFATC4, MACIR, ELMOD3, H2AJ, ALG10B, ZSCAN26, CFAP36, XPO7, COX7A2L, CENPU, SYT7, AIP, ZNF32, MRFAP1L1, ZDHHC8BP, KATNAL2, P4HTM, RABL3, RNF14, MAP3K12, COPS9, CRNKL1,
PGBD1, ETNK2, KCNJ6, NBEAL2, TRAPPC5, LDHAL6B, PFDN5, ZNF626, ELMOD2, SLC4A8, RGL2, PPIP5K1, SPOPL, C11orf58, NECAB3, EFCAB7, ABCC8, NRIP3, DDHD2, PLXNB1, SCNN1D, CEP15, SSH3, XIST, EXOSC3,
CRBN, ZNF24, GSTM3, IL19, SPCS2, UQCRB, RBM24, CTTNBP2, ASIC3, DALRD3, ESR1, XRRA1, FKBP4, DNASE1L2, TESMIN, CST9L, PVALB, ARL3, GARNL3, NKAIN1, EFCAB6, LOC728024, PLCD4, ACER1, NDUFA7,
ANKRD26, EOLA2, PAK1, PLAAT5, CSAD, SUB1, ETFBKMT, SOAT2, SENP1, LRRC56, RSF1, ROGDI, STPG2, RNF103, ATP6V1B1, MFSD8, MRNIP, RHPN1, NRIP1, ACER3, CYTH2, ZNF84, RHOXF1, ATG9B, ZNF135,
WWP1, NDUFB1, PLEKHH1, NPDC1, ZNF268, TRAPPC13, NDUFB6, ULK3, PNPLA4, IFT70A, CELSR1, ZNRF2, ALKBH7, GPBP1, KAT6A, ASH2L, NAPB, RGS7, PLPBP, GATC, PRPF40B, ZNF140, LOC153684, GRIA3, TMEM232,
PEBP4, LOC100506497, DCD, GABRD, GASK1A, SCRT1, FPGT, PCGF3, ZNF251, COX7A2, SRSF3, COPS4, CAMSAP3, LOC388780, RPS21, RAD21-AS1, ARL6IP4, SUSD4, PANK3, ZNF630, CUL3, ZNF346, PARP6, DNAL4, TMBIM4,
LINC00685, CDKN1B, MRPL42, MAGED2, C2CD3, SELENOH, RBM18, SLC35D4, SENP7, ADCY6, PCP2, TPCN2, UQCC6, COA4, BLOC1S1, TTTY11, NR3C2, UQCRQ, NDUFA2, RRAGB, XBP1, MAGI1, TCTN1, ERLIN2, SNX24,
PRLR, BRF2, CDHR3, NXPH1, LOC692247, KIFC2, KIF3A, TMEM134, NDUFB4, ZNF252P-AS1, PAAF1, MAP9, HDHD5-AS1, CDSN, DEFB132, LOC283856, CPEB4, KANSL1-AS1, LAMTOR3, MAPK15, DCTN4, COMMD10, PET100, DENR, CLNS1A,
FAAH, E4F1, LOC100132356, WDPCP, FBP1, CAMK2B, COQ5, TMEM106C, HINT1, TPRKB, ZBTB6, NDUFV1, C2CD4C, SLC12A5, ZNF605, LRRC10B, PLXNA4, BRWD1, SMIM8, HNRNPA2B1, CFAP221, CSRNP2, PLAC1, FRS2, CFAP91,
AHI1-DT, SPEF2, ZNHIT3, ARFGEF2, HTR7P1, CFAP206, LOC283693, NPHP1, SCOC, C12orf57, TBC1D15, NECAP1, RIC3, DNAAF4, CBR4, HRH3, GOLGA2P5, KATNBL1, AK9, CFAP97D1, CDK5, IFT52, ASB8, SPAG6, ZNF688,
DRC4, CSNK1A1, NR2C1, FIS1, ISOC1, DCPH1, LOC100506379, IFT70B, LOC284600, RLN1, BAG4, CLEC3B, GPR173, ARFIP2, PCMT1, KIAA0825, RPS6KB2, TMEM9B, ACADSB, B3GALT5-AS1, MRTFB, PPP1CA, LRATD1, KCNQ3, SAYSD1,
CDH20, PLIN5, BRD8, LRP2, TEX22, TMEM145, KNDC1, UCP3, CPSF7, CAMP, STH, LY6H, AMN1, HAGH, CELSR3, LHX6, TBX3, ZNF706, PPFIA1, MRFAP1, SNX14, LINC01465, DNALI1, MYO15A, ASB13,
MORN5, SMARCD3, MPP3, CLOCK, PHF21B, GALNT6, ZBED8, RHOB, BORCS7, PPM1J, GALNT16, PEX2, CCNT2, ALG8, KCTD6, DRC2, ERICH3, RGS11, VPS29, CHFR, SH3GLB2, DUSP15, DYNLRB2, CATSPERG, PATZ1,
FAM193B, NXPH3, CEP83, HPX, CAND1, PPP2R2A, DYDC2, WASHC3, SFSWAP, RAB18, OVGP1, PSMA2, PLEKHF2, HEY2, INPP5J, MGP, VASH1, CAPN7, PPP6R3, INTS4, COPS2, USP37, HSP90AA1, ARFGEF3, SCUBE2,
TBC1D9, UBE2B, ZNF33A, VIRMA, ATP6V1G1, ZNF599, RHBG, PILRB, SUPT7L, SPATA42, ZMAT4, RLIG1, SANBR, ELAPOR1, FAR1, FOXP1-IT1, DNAI7, IQUB, NABP2, ZNF641, SYCP2, ACTR6, LOC100505932, TMEM181, ZNF680,
ZBTB41, MMP25, WDR19, LINC00474, COX7C, TTC36, ZNF627, RPS6KL1, MRPL30, KCNJ11, SIDT1, SLAIN2, ZCCHC10, RPS3, ETV2, LRRC27, SLC22A5, FGFR4, TCEAL1, HACD3, IFT22, CLK4, NAB2, ARL1, FLJ38717,
SUDS3, CALM2, LINC01023, COX14, URB1-DT, MYBL1, ST6GALNAC2, CCR8, GARIN1A, FERRY3, DNAJC1, NPIPB15, ZMYND10, NIPSNAP3A, ADAM7, HTR1E, PAFAH1B3, BEX1, DMXL1, C12orf76, MAPT-AS1, RFPL1S, NDUFB7, SUCO, MON2,
CARD19, NUDT16L1, CFAP44, TFAP2A, PDE10A, RUNDC3A, TFCP2L1, NME3, LINC01963, LARGE1, LINC01550, NDUFA5, ZNF467, DPY30, GPX4, KLHDC9, ADAM1A, FGF12, SLC39A6, GREB1, SUSD3, NAP1L4, PUS7L, ELOVL2, OAZ3,
PPFIA3, ZNF3, RAB11FIP4, TMEM50B, EGOT, KDM4B, CHRM4, CHPT1, LINC00485, ZNF354A, TSIX, FFAR2, SRSF6, ARMC2, MBD6, TULP4, TIA1, RSRC2, YAF2, LTO1, TRIL, ATG101, MST1L, PSMA3-AS1, CFAP184,
SSTR2, PRKAR2B, ZNF10, NACA2, CASD1, ZDHHC17, TFAP2B, CASP14, TAS2R10, SH3BGR, PCMTD2, ANO5, LSM3, TAS2R8, TMEM263, JAK2, NR2E3, PEG3, ABHD5, TMEM8B, PAXBP1-AS1, ATRIP, AAGAB, TXNDC9, LOC100506813,
LRP2BP, BRAP, DTX3, CELF4, CFAP45, LOC284632, PPP1R16A, MRPL53, CMBL, CIRSR, RYBP, TOGARAM1, PHKG2, CPLX2, AQP11, GRIK4, RCOR3, GP2, RTBDN, PCDHA9, EIF4G2, EBLN2, EFHC1, CDK17, ZNF44,
KCNU1, FAM13B, TTC8, MRPL48, BICDL1, LOC100652911, LOC100506354, WNT4, CRNDE, LIN7B, IGSF9B, ZNF506, ATXN10, CFAP43, TRPS1, CYP2R1, HMG20B, ZBED5, TGM3, RPL15, LOC644656, DYNLL1, MS4A15, CCDC30, SAP30L,
NMNAT3, MYNN, B4GALNT4, ST13, PLAAT2, KRTAP13-1, ING4, TM2D2, UBE3B, GPR160, JKAMP, SVOP, ZNF302, CCDC184, KIAA0040, LOC100507140, ITGB3BP, JAKMIP3, AGAP11, ZNF577, ZMYND11, MSMB, CEP126, KIAA0232, FBXO3,
LYRM7, MORN2, CCDC91, TMEM229B, EXOC2, GFM2, SELENOP, ARFIP1, LOC100506730, NFYB, ZC3H14, C4orf36, FAM184B, PIGQ, SLC1A2, HECTD2, FADD, TNNT1, ICA1L, ZNF92, LOH12CR2, SREK1, RBP1, RAPGEFL1, SHANK2,
CENPQ, RAB11A, RBM39, FAM110B, ZNF26, TTC33, TUBBP5, ZG16B, CCND1, C1QTNF3, MNAT1, ZBTB8A, BTBD8, UNC5A, ZNF91, DNAJA4, RAP1GDS1, LOC283335, MCC, PNMT, CDKN2B-AS1, CASTOR1, DYNC2LI1, MIER3, ZNF271P,
MRPS18C, PAN2, PGLYRP2, LCA5L, LOC100652972, UBA3, SNX4, CCDC34, GOLGB1, IRX5, SEC22C, PART1, LOC100506929, GNRHR, FAM241B, KIF16B, ZNF563, DNAI4, C5AR2, TMEM132A, CACNA2D2, ZNF681, COA5, COQ6, DISC1,
C12orf43, CAPRIN1, ADIRF, PLA2G12A, MARCHF7, FGD3, CELSR2, CAPZA3, CNPY2, TSNAXIP1, PPP1R3D, C2orf81, PLGRKT, COPZ1, FAM234B, DNAJC27, COX6C, SPAM1, KGD4, IFT43, ZSWIM8, GTF3C3, IQCH, HS3ST5, HCN4,
RAB5B, PYROXD1, CACNA1C, ZIC4, RIC8B, LOC286114, LINC02145, FNBP1L, ZNF14, LRRIQ3, CCDC85A, STARD10, BMAL1, ASIC2, SERPINA5, PPP1R1A, UBE2N, TRIQK, PXMP2, METTL14, SVBP, LOC100287896, TAF7, DDAH2, WHRN,
MGC16275, CACNA1H, MAK, CYP46A1, NAA38, WDR97, CIPC, ZNF554, TFPT, EEIG2, GRIK3, EMC4, DNAH7, USP30, GET3, MREG, ERVK13-1, NPFF, CFAP69, CREB3L4, C2CD5, GPR158, INSYN1, HLA-DQB2, EFCAB12,
ARRB1, AMELX, CCT5, ZBTB46, FGF17, CETN3, CD160, LOC100505635, AVIL, BSN-DT, CCDC170, SMAD1, ZNF418, GOLGA7B, SFXN2, BBIP1, KIF9, SKP1, ZNF606, BBOF1, ZNF34, KIF6, KCTD3, ASTN2, HPN,
TXNDC16, IL6ST, SYCP3, LYPLA1, LARP7, HEXA-AS1, CHCHD5, GCC2, FIMP1, CAMK2N1, RWDD1, AIG1, IGSF9, DPY19L2P3, NDUFS4, ARHGEF26-AS1, ZMAT1, GET1, SLC30A9, PPCS, PDZD4, RABEP1, GLYATL2, EVL, HMCN2,
RB1CC1, ZNF510, RNF169, NACA4P, CATSPER2, HARS2, THAP9, CCDC197, F12, LOC100506125, ARMCX3, FYB2, RANBP17, PTH, LOC100506974, CRIPAK, BBS5, GPR137C, LHFPL5, GIN1, CREBL2, IFT74, CTTN, NEK11, ZNF862,
ZNF397, CRADD, ZIC3, PCDHA10, ARHGEF19, FAM32A, MBLAC2, TMEM120B, FBXW4P1, SPDEF, COL25A1, SMIM26, NRL, FCRLB, GUSBP1, CTNND2, COPS5, PARPBP, CCT2, TAS2R14, CCNL2, CGRRF1, NAA30, SEPTIN7P2, LOC100507534,
P2RX3, ZNF385C, WNT8A, PPP3CB, ATP5F1C, BNIPL, PACRG, DQX1, DIO1, GLYATL1, TMEM121, DMAC1, FAM174A, HECW2, EGR3, TMEM132E, FOXH1, PRKN, FAM229B, TRAV36DV7, NOD2, TNK2, FASTKD2, HCAR1, SNRNP35,
ZNF585A, TSPAN31, FANCF, MRPL54, HID1, TMEM67, USP35, FSIP1, PRADC1, CYP26B1, DDX50, EIF4A2, ZNF442, TGFB3, C2orf15, CAPN13, ABCC6, MUCL1, BRSK2, GZF1, SLC4A3, CCDC191, RAB11FIP1, PPIP5K2, CRABP2,
SLC8A2, CRIP1, MIRLET7BHG, FBXO15, ZNF692, NEURL1B, CISD2, SFXN5, ZCRB1, DTWD2, HLF, SPSB3, TBCK, DHRS4-AS1, DEAF1, CCDC125, SLF2, TCTA, CPSF6, TIAM1, HPCA, ZFP28, CETN2, KLHL41, MB,
TMEM128, RNF41, PRKAG1, CFAP70, LOC441666, DYRK4, IL1R1, TMEM18, DYNLT1, MEIS3, LOC100506606, MCRS1, PPM1H, LOC100507520, MGC16142, ZFP14, RPS14, MAGI3, MYOZ3, TMEM161B, PEG3-AS1, RPS23, LOC90246, AKT1, GATA3,
SPICE1, TSG101, MUC5B, TPH1, BRD10, GLUD1, NDUFAF6, RELCH, ZNF415, NOXRED1, CST11, PIERCE1, ZFP91, ENDOG, PCSK1N, SULT4A1, NEBL, C1orf220, TSLIG3C, LOC100506286, CDK20, DISP3, ARHGEF26, EXOC6, FBXO21,
ASNSD1, CPAMD8, NSMCE2, ZNF500, POLD3, KRR1, MCEE, SLIT1, SNED1, LOC100507424, COG7, ERVV-1

Low expression (538):
USP9X, RBM7, ALG3, ENO1, RELA, EIF4G1, CNP, LOC100507630, SYVN1, IFNB1, STT3A, KAT5, RALBP1, RFT1, SCGB3A1, ADAM5, GLG1, ATP1B3, PSMD2, EIF5A, SF3B2, DOCK2, CATSPER1, MAP2K1, SRRD,
PINX1, LRRC8A, USP10, DPP3, EFHD2, SART1, ALAS1, WDR82, HSD17B12, TAB3, SLC7A6OS, ADCY8, EHD1, H3C11, UTP4, USB1, TAF2, MAP3K11, FAM186B, MUC6, ARMC7, TNFRSF10C, ZNF683, OGFOD1, JRKL,
TMEM123, VPREB3, ARMC5, PRPF8, ACP2, ABHD10, PSMB2, SLC38A3, DOHH, TLR9, RIOX2, MYF5, MDH2, PEX14, LAMTOR1, C11orf71, STK40, SCYL1, TLR8-AS1, S1PR4, ETFA, DHX8, CHCHD7, C11orf68, FREY1,
ASAP1, PPP2R1B, TEX10, ALDH1B1, OSBPL9, MNT, UBR4, HMBOX1, CBL, FGB, SRM, SMYD1, SHCBP1, CD7, TRIM48, SRPRA, MYCBP2, SLC15A1, ARAP1, TBKBP1, DYNC1H1, ZPR1, ONECUT3, RNF121, C1QTNF12,
LYPD4, CARD9, MEF2D, ANKRD11, DDX19A, KLHL7, IL2RA, NOB1, C1QBP, KARS1, ZDHHC7, UBE2G1, CNOT1, YEATS2, MGAT2, CCDC47, MAPKAPK2, NGF, MCL1, GALNT2, RNF145, PSMD7, DPAGT1, CCDC17, NYX,
GDF3, GCNT4, ATP2B1, LIPH, RPS6KA4, CCDC82, GRN, HOXD13, CTU2, GEMIN4, CLUH, VASP, SPATA24, CLEC4G, PITPNA, ATP11B, FASN, USP36, PRRX2, AP2M1, IQCF5, ADRA2B, THRAP3, HYOU1, APRT,
TRIP10, RPA1, SLC7A1, WDR4, TMEM255B, CTDNEP1, SLC39A7, UGGT1, STX7, CHAMP1, GARS1, ECHDC1, COX10, NUP93, PRRC2C, CWH43, FAM217A, NFIX, MYBBP1A, SDCBP, MSLN, NSMAF, LDHB, SLC35C1, AKR1B1,
MAFG, MEIS2, BRI3, MLN, MON1B, TRAPPC4, EIF1AD, ACACA, FLNA, HMGA1, FTSJ3, HOXA-AS2, LINC00311, DDX10, CPTP, NIP7, RCE1, PCGF5, N4BP1, SCG3, TCHH, GPN2, RNF220, ARHGAP1, MYH9,
GNRH2, SFT2D1, DUS2, SEC61A1, CLPB, SOX1, DCTD, CHTF8, TPST2, CKAP5, LAT2, GCM1, BARHL1, DUSP7, BTN3A2, SELE, IGHV3-7, MTMR2, ATP8B5P, OXSR1, GLB1, FERMT3, GALE, TBX21, MTHFD1L,
DCPS, TSR1, SF3B3, KSR1, NDUFS8, TAF1D, MAK16, PSMD12, CCDC86, CRYBG3, ZFTA, F2RL2, BMAL2, NPAS4, NDEL1, RCC1, CSTF2, SLC25A25, MRM1, PRNP, TRAF7, SLC9A6, KMT2E, ATG2A, IGKV4-1,
ODC1, INF2, KLHDC4, SRRM1, PALS2, INCENP, ANP32CP, MTTP, BICD2, SLC35F6, LRRC59, ARCN1, AP1B1, GPI, MAPK7, PFN1, FFAR4, MANF, SMYD4, SNHG12, NFKB2, MYLK2, NKX2-8, CASK, CRYBB1,
ANKS6, LAMP1, ATP13A3, LRRC37A5P, DHCR7, SF3A1, ZNF213, BAX, LOC401317, CDADC1, KMT2A, CDR2, ELAC2, NUP160, PER1, CMIP, SLC20A2, PABPC4, AFG3L2, LUZP1, SF3A2, POLE4, SUGT1, MAP1S, PICALM,
LYN, B3GNT4, TICAM1, EIF2B5, KCNJ4, CNGB3, RPUSD2, U2AF2, TP53BP2, PFAS, PARL, RNF2, WWP2, LOC100129034, ABCF3, EMC1, FYRD1, PRMT2IP, DKKL1, GOLIM4, NLRX1, HP, TRMT61A, ITPRIP, OSBPL3,
ADPRS, HSPB3, BRD7, UBA5, VPS4A, PELP1, SLC2A9, SRF, CHAC1, TUBA1C, PSMD11, AIMP2, MAN1A2, NUP188, ESX1, PRPS1, PRKCA, RSPRY1, DHX33, PDIA4, NOS2, LRRC3, TOR1AIP2, NAT9, SLC17A2,
DIO3, MRGBP, MEN1, L3MBTL3, TTLL10, TTLL4, KHSRP, ZNF473CR, PKD1L1-AS1, NUDT22, FXYD5, FNDC3A, PPAN, MED16, LOC100505878, CES2, SLC18B1, PLEKHM2, TRIB3, SLC35A2, FAM78A, RTN4RL2, LILRA3, RBP2, PCDHGA11,
PCSK7, TMEM59L, MAP2K3, ATP2A1, NEUROD4, PPP2CB, TAF1A, HHLA1, MYOZ1, B3GALT6, AARS1, SIRAL1, RAB3IL1, TNFRSF10B, PRDM8, GTF2F2, STAMBPL1, DENND2A, VARS1, TYRO3, AKAP13, PFKP, APOBEC3C, MIS18BP1, GINS4,
HOXA7, NEMP2, UBALD1, SSC5D, CTNNB1, SMURF2, CERK, MGA, PACS1, PPIE, ELP5, CELF1, RELT, SIPA1, PMM2, SLC7A6, ITPA, SPATA1, ARL2, SH3BP1, ACTL7A, GPR174, POLR2C, H2AX, CSTB,
LOC284648, IMP4, NFKBIB, CTSC, RNF26, TTYH2, PRKD3, SCO1, HOXB9, ISG15, ACTR3, LIMS1, MED30, MICALL1, CNN2, TRADD, GMDS, KCNJ5, ARHGDIA, CDK6, SDHAF3, MRPS5, IFRD2, SPCS1, PSMC3,
EXTL3, JSRP1, IL4R, TUT4, UPB1, IGF2BP3, FLJ32154, PLA2G15, SLC38A10, HTR1D, PIGL, ENTPD4, LINC00475, CDH11, SLC9A1, NFRKB, GATAD2A, HOXD12, NOCT, DLL4, NALCN, TCF7, MFHAS1, NPR2, MED9,
HSPA5, CAPN2, CCNYL1, TMEM102, MRM3, LYVE1, VCAM1, CYP2W1, ITM2C, TXNDC12, NXN, NEBL, CAMK2D, XPO6, NKX2-1, COA7, ZSCAN23, ZNF319, STAC2, RABGAP1L, SRGAP2, GPATCH4, HOXA13, EFTUD2, HSD17B11,
THAP11, BORCS6, KRT4, CCDC60, RRAS2, RPN2, NOX5, RPTOR, TMEM69, DHODH, MBNL2, CTNS, HCFC1, RBMY3AP, IQSEC2, POLR2A, CELA2B, FXYD1, LPIN2, PPP1R17, CHMP1A, MPV17, FCAMR, SPEM2, KIF7,
ARHGAP18, GK, SLC25A37, FKBP2, CORIN, KLK14, FAM89A, ZC3H18, ROBO3, PAM, AURKB, GAL3ST1, FPGS
